Organism: Homo sapiens
Source: Enrichr library Rummagene transcription factors
Set type: gene sets mined from supplementary tables of open-access papers
Resource: https://rummagene.com/

Genes (292):
ACTC1, ADAD2, ADCY6, ADCYAP1, ADI1, AGBL1, ALDH8A1, ANK1, ANKRD44, ARAP1, ARAP2, ARID4A, ARRB1, ASIP, ASTN2, ATG10, ATP5MC1, ATP5MG, ATP5MGL, ATP6V0D2, BAALC, BAHCC1, BAZ1A, BCAN, BCL7C,
BTG1, C1RL, CA2, CACFD1, CACNA1G, CALHM1, CBR3, CBY1, CCDC18, CCDC32, CCDC57, CCL18, CCL3, CCL3L1, CCL3L3, CCL5, CD81, CDC14B, CDC14C, CDC42EP3, CDH13, CDKN2A, CDKN2B, CFLAR, CLCN7,
CLDN14, CLEC12B, CLN8, CNIH3, COG5, COTL1, CPA6, CPVL, CREM, CS, CTNNA2, CXCL9, CYLD, CYP11A1, D2HGDH, DDIT4L, DENND2B, DEXI, DHRS4, DHRS4L1, DHRS4L2, DLG2, DNM3, DPP10, DPP6,
DSG4, DUSP19, DUSP5, EAF1, ECT2L, ESAM, EVL, EXD2, EYA1, FANCL, FBLN2, FCGR1A, FCGR1BP, FGF13, FLNB, FMR1, FOCAD, FOXN3, FOXP1, GABRA6, GBP5, GCM2, GFER, GIT1, GLIS3,
GNAO1, GNB4, GNG12, GPHN, GPR84, GRID1, GRK6, HAND2, HAUS2, HIF1A, HIVEP2, HLF, HMMR, HOATZ, IDO1, IFNG, IGFBP7, IGLL1, IGLL5, IL13, IL2RA, ING5, INPP5A, ISL1, ISX,
ITGA4, ITGA9, ITPRIPL2, KANSL1L, KAT6B, KCNQ5, KIAA1191, KIF2C, KRTAP5-10, KRTAP5-2, KRTAP5-7, LARGE1, LEO1, LIX1L, LYPD1, MADD, MAL2, MAP4K5, MAPKAP1, MAZ, MBNL3, MECR, MEF2C, MIB1, MLLT6,
MMP1, MMP19, MMP25, MTO1, MTUS1, MYG1, MYH2, MYH8, MYT1L, NAPA, NCAM1, NCOR2, NDUFB6, NEGR1, NELL1, NKX2-1, NNMT, NPPA, NT5C3A, NUDT22, OAS1, OAS2, OAS3, OPLAH, OR6F1,
PA2G4, PAQR5, PCSK6, PDCD4, PDE4B, PDE4D, PDE5A, PDE9A, PEBP4, PELI3, PEMT, PHKA1, PKHD1, PKNOX2, PLCL2, PLEKHM1, PLK1, PMEPA1, PPA1, PPFIA2, PPM1F, PPP2R5C, PPT2, PRDM2, PRKAG3,
PRKCE, PRR7, PSD4, PTGR1, PTPN21, PTPRJ, PTPRM, RAP2C, RBM47, RBMS3, RBP2, RFX5, RIC1, RIMS2, RMI2, RNF125, RNF130, RNF32, RPL31, RPTOR, RRP12, RUNX1T1, S100A4, SACK1A, SCG5,
SCRN1, SCUBE2, SEPTIN4, SERPINA9, SESN3, SKA2, SKIDA1, SLC22A5, SLC25A27, SLC25A5, SLC28A3, SLC30A4, SLC39A13, SLC6A12, SLC8A1, SMG6, SMYD3, SNCAIP, SNX10, SNX31, SOCS2, SORD, SP100, SPARC, SPNS1,
SREBF2, SRGAP2, ST3GAL3, ST8SIA6, SUGCT, SVIL, TAP1, TEPSIN, TEX14, THBS3, TICAM2, TMA7, TMA7B, TMED7, TMED7-TICAM2, TMEM147, TMEM254, TMEM39B, TNFAIP3, TNK1, TRAF3IP2, TRIM13, TRIM25, TSPAN3, TSPAN4,
TTN, UBE2Z, UBN2, UGT1A6, USP30, UXS1, VASH1, VEGFC, VEPH1, WARS1, WLS, XKR5, ZFAT, ZGRF1, ZIC4, ZMYND8, ZNF775

Set: PMC4726337-srep19705-s5.xls-M IFN-γ LPS Vs M --Unnamed 12 IRF6
Study: PMC4726337
